KEGG_MEDICUS_REFERENCE_CX3CR1_GNAI_AC_SIGNALING_PATHWAY
Homo sapiens, MSigDB 2026.2.Hs, KEGG MEDICUS pathways

Pathway Definition from KEGG: CX3CL1 -> CX3CR1 -> GNAI -| ADCY. CX3CR1-GNAI-AC signaling pathway. Pathway ID: N01766. Pathway type: Reference. Pathway class: nt06533 Chemokine signaling.

Exact source: N01766

Members (14):
- ADCY6 (adenylate cyclase 6)
- GNAI2 (G protein subunit alpha i2)
- GNAI1 (G protein subunit alpha i1)
- ADCY4 (adenylate cyclase 4)
- ADCY7 (adenylate cyclase 7)
- ADCY3 (adenylate cyclase 3)
- ADCY5 (adenylate cyclase 5)
- ADCY8 (adenylate cyclase 8)
- CX3CR1 (C-X3-C motif chemokine receptor 1)
- ADCY9 (adenylate cyclase 9)
- GNAI3 (G protein subunit alpha i3)
- CX3CL1 (C-X3-C motif chemokine ligand 1)
- ADCY2 (adenylate cyclase 2)
- ADCY1 (adenylate cyclase 1)
